Organism: Homo sapiens
Source: Alliance of Genome Resources disease annotations
Evidence codes: IAGP association of genotype and phenotype

Associated genes (1):
- BICC1 (BicC family RNA binding protein 1): implicated, IAGP

Disease: cystic renal dysplasia
A cystic kidney disease characterized by nonsyndromic diffuse cystic dysplasia of the kidneys that has material basis in heterozygous mutation in the BICC1 gene on chromosome 10q21.1. The same mutation maybe found in unaffected parents suggesting incomplete penetrance of the disorder or that additional environmental factors are required for development of the disorder.
Identifier: DOID:0111682
Synonyms: BICC1-RELATED CONDITION; CYSRD; diffuse cystic renal dysplasia; susceptibility to cystic renal dysplasia
Parent terms: is a autosomal dominant disease; is a cystic kidney disease
